microRNA set: GUCACUA
Species: Mus musculus
Database: miEAA, miRBase Seed family mature

microRNAs (1):
- mmu-miR-5619-5p
